Disease: short stature-advanced bone age-early-onset osteoarthritis syndrome
Species: Homo sapiens
Database: GenCC gene-disease validity submissions
Identifier: MONDO:0018566

Genes (1):
- ACAN (aggrecan): supportive (autosomal dominant, Orphanet) PMID:24762113
